Clara Cell Trachea Mouse
Mus musculus, Enrichr library CellMarker 2024

Set type: marker genes of a cell type
Resource: http://bio-bigdata.hrbmu.edu.cn/CellMarker/

Genes (17):
- Mgat3 (mannoside acetylglucosaminyltransferase 3)
- Scgb1a1 (secretoglobin, family 1A, member 1)
- Sftpd (surfactant associated protein D)
- Lypd2 (Ly6/Plaur domain containing 2)
- Gsto1 (glutathione S-transferase omega 1)
- Mgst1 (microsomal glutathione S-transferase 1)
- Tst (thiosulfate sulfurtransferase, mitochondrial)
- Selenbp1 (selenium binding protein 1)
- Gabrp (gamma-aminobutyric acid type A receptor subunit pi)
- Pon1 (paraoxonase 1)
- Wfdc1 (WAP four-disulfide core domain 1)
- Bpifa1 (BPI fold containing family A, member 1)
- Sftpa1 (surfactant associated protein A1)
- Chad (chondroadherin)
- Ffar4 (free fatty acid receptor 4)
- Hp (haptoglobin)
- Scgb3a2 (secretoglobin, family 3A, member 2)
